KASUMI2 HAEMATOPOIETIC AND LYMPHOID TISSUE TenPx38
Homo sapiens, Enrichr library CCLE Proteomics 2020

Set type: proteins with high abundance in a cell line or tissue by mass spectrometry
Resource: https://portals.broadinstitute.org/ccle

Genes (679):
CD96, CAMK2B, PITHD1, CCSER1, TMEM134, GMEB1, OSTF1, LRCH4, KIF15, POC1B, TIFA, CXCR4, MICAL2, CACYBP, ATXN7L2, RNF115, CAPZB, FGD3, ERCC1, OTUD1, OTUB1, PTK2B, CREBZF, HHEX, IGHM,
DUT, HAAO, VCPKMT, POLA2, PCBP3, CARD8, CACNB2, CEP152, MELTF, TUBB3, NSMCE1, PTEN, RELA, ANKRD13D, WASF2, CDKN3, PDE6D, RNASEH2C, COMMD1, PMF1-BGLAP, CEP135, CARHSP1, PAX2, RLIG1, PACSIN2,
TMCO4, NTPCR, NFKB1, ZBED3, NFYB, PLIN3, AMOT, MTCL1, PCNA, PITPNA, AR, PPP2R1B, GGT6, GID8, ZHX2, RGP1, WDR48, TMEM131L, ARID5A, GIT1, CHORDC1, PAG1, UBE2S, PAAF1, RPUSD2,
CD53, CDC42, UBE2L6, TUBB, ARHGDIB, RUNX1, CAMK2D, CAPZA2, UBASH3B, COPS5, HVCN1, RABL2B, LSM12, TSC22D4, MCM8, STIMATE-MUSTN1, UCHL5, CSAD, RAN, FRMPD1, CPPED1, ALAD, POU2AF1, AK6, BPNT1,
IKZF3, PRDX1, GNG7, LRRC15, MAT2B, MAP1LC3A, YWHAG, GSTM1, PUM2, GAB2, SNX22, RABGEF1, ZNF281, SMYD2, DCAF10, EPB41L2, ZWINT, MCTP1, RP2, WAS, NAE1, CHCHD7, BLNK, COMMD3-BMI1, HDAC7,
PCLAF, RACK1, PLS3, PELI2, RIPK3, APBB1IP, TCF3, RSU1, IRGQ, TRIM5, ZC3H12D, PPP3R2, CBFB, LAT2, ING3, MYO7B, VPREB1, NUP43, SLC7A6OS, IGLL1, NINL, KLF12, MAF1, SNRPF, IP6K2,
RNF34, IKZF4, GOLGA3, ATG4B, EFHB, CRACR2A, NTAN1, NSL1, TLE4, CEACAM7, ORC6, ZMYND19, RANGRF, MCM3, PDCL, COPS7B, PSTPIP1, BUB1, BLOC1S2, MAT2A, SUPT20H, LRRC20, HSPBAP1, GPSM3, VAV3,
PDE1A, GIT2, ERG, NCKAP1L, NASP, ADA, ERICH1, FOXP1, PPP1R18, ACTR3, EBF3, CCDC32, ENOPH1, TAB1, GPN3, AKAP12, RCC2, EVI2B, UGP2, APRT, OGFOD1, YWHAH, RHOA, USP10, MED20,
MIER1, SCARF1, PLXND1, NUDT22, MEF2D, PPP1CA, FAM91A1, TUBG2, ARMC6, METTL5, BRMS1, PBLD, CENPM, YPEL5, ANP32B, PAIP2, CPNE2, PTMA, TUBA1B, YWHAQ, ELP4, JMJD4, EBF4, TLE1, MAN2C1,
MEF2C, MKLN1, BRD9, DLL3, CD79A, LRRFIP1, MS4A1, CDC123, PALD1, WDR26, BRK1, VTA1, TAF7, HLA-E, ARHGAP25, WASF1, RNASEH2A, GRB2, C9orf40, DNTT, EPS15, SKA3, DBF4, FCHSD1, ZNF367,
PCBP1, IGLC2, RPAIN, KCTD10, RANBP9, GGPS1, VPS26B, ODF2, RPA2, PPP3CB, CEP250, LEF1, PITPNC1, PTBP2, STK39, SNX2, MZB1, TRAPPC6A, EID2, GPATCH3, FNBP1, PAX5, GINS3, SNRPC, RHOJ,
MME, MSRA, CNOT2, HIP1R, SPAG5, ARL10, ZNF428, FAIM, MMRN1, UBE2D4, TOR1AIP2, MTMR4, WDR82, CD22, LGALS9, ABCD4, ACTB, ARHGEF7, MPP3, PROSER3, ANKRD10, CRTAC1, DCTPP1, DCP1A, KCTD20,
BIN1, ADSS2, ZFP36L1, DUS3L, MCRIP2, HDIP1, GSDMD, UBE2D2, CORO7, PHYHD1, CIAO1, IRF4, SORCS1, TNIP2, CD19, RPIA, MPP7, DHFR2, SSNA1, WDSUB1, MAST4, GTF3A, VAT1L, ADSS1, IDI1,
CYTH1, SUPT7L, KIAA1549, ITGA8, DECR1, PPP3R1, NANP, GABPA, SASS6, TOP2B, TARS3, MARCHF7, LCP1, IL16, CD248, USP1, R3HDM1, MKS1, UXS1, AFF3, APEX1, UBA3, PLD4, DTL, SPN,
WDR1, MYCBP, BLOC1S6, KCTD5, ELP3, KCTD13, BRAP, CD48, KLHL24, FLI1, TCL1A, PPP6C, TSEN15, NRBP1, MYO3A, TGS1, GABPB1, RAP1GAP2, GFI1, ARL2BP, CPM, LPIN2, JADE1, PRAG1, CYTH2,
SWSAP1, STAU2, MOB1B, TOGARAM1, IMPDH1, TRNT1, RCCD1, CCNDBP1, PPM1F, SELL, PPM1E, CTBP2, POU2F1, URM1, WDR37, CECR2, GTF2A1, GATD1, ZNF423, TSR2, TBX18, GABARAPL1, CLIP2, HHIP, ATF2,
UHRF1, JAM2, TRAPPC4, SLC15A4, RNF138, COPS4, CASP3, REPS1, PPP2R1A, VPREB3, ZC3H12C, SNX6, NUDT16L1, BPGM, TRAPPC2, PCGF5, ARHGAP17, GNB5, PSME1, BORCS6, CRLF3, RPSA, PABPC1L, OGA, TUBB2A,
CLEC2D, BRCC3, F8A1, PPP1CC, GINS4, SIT1, DYNC1LI1, NFATC4, RANGAP1, EP400P1, BRF1, PPP1R12A, PSMB10, TMEFF1, CASP2, RFXANK, CTBP1, ATG101, CD200, CTPS1, GRAP, ZBTB3, HOMER2, PTPRCAP, RMND5A,
ELF1, VPS29, MKNK1, RNF214, MCM4, HDAC5, CD58, DSN1, STYX, PLEKHO1, NME2, MDM4, SHOC2, MAML3, UCK2, ARPP21, PPP1R14A, TUBB4B, DRAP1, CRYM, CRMP1, EEF1AKMT1, COPE, CHEK1, CORO6,
CALCOCO2, TTC9C, RHOC, DCK, ZBTB18, POTEF, HPS4, UBE2A, LRRC58, CAPZA1, ACTA2, TAF5, TNFRSF13C, KTI12, CD38, MKRN2, RABEP1, POLE4, GLRX3, JCHAIN, SMAD9, SPPL2B, AUTS2, PDLIM1, NDEL1,
XRCC4, EMB, RIMS3, ADO, CCHCR1, ACAD8, GTF2A2, CCDC15, CASP5, SMAP1, CENPH, MPP1, IVNS1ABP, ENDOV, BRD8, MBP, ANXA7, PPP1CB, MAD2L1, ZNF296, DTNBP1, BUB3, GTF2B, MAPK14, GINS2,
TIPRL, PAK3, NATD1, PNP, RTN4R, PLEKHF2, AKR1A1, NKX2-2, CD79B, SNX18, FSD1L, GCHFR, HENMT1, CDC42SE2, SNUPN, SSBP2, GLRX, TUBG1, PSME2, NRIP1, APPL1, STK38, PITPNB, ACTMAP, NCOR1,
TCHP, TERF2IP, RASAL3, CHURC1, STK3, UBE2R2, MYL6, TOX, MAX, SERPINB1, PIK3R1, BCAS4, NARF, TRAPPC2L, TRAPPC3, ADAMTSL1, UFC1, HROB, NIN, TELO2, CUTC, NFYC, PYCR3, ESAM, PRDX4,
FAM107B, BTBD1, DPEP1, ARMC7, MEMO1, RBX1, ELP5, KPNA3, STK26, RMI2, RASAL1, TRIM8, MAPKAPK2, FCHSD2, IRAG2, SYNRG, C12orf57, RAC1, CEP43, RCAN1, TMC7, NAP1L4, OFD1, NUDT3, ARFGAP2,
E2F8, FOXO1, UBL5, SKP1, MIB2, DDAH2, IBA57, APBA1, DPH5, SRR, LRCH3, ZAP70, ACTR3B, CHRAC1, KBTBD11, PTPN6, RABEP2, PPP2R2D, CST7, ALDH9A1, CELF2, CENPK, NUDT2, PCDH9, DHFR,
DUSP6, ICAM2, RASSF5, NACA, ZNF273, SH3BP5L, PRG2, ID3, RSBN1L, ZNF746, PGK2, RASGRP2, CORO1A, SETMAR, FBXO4, CTCF, ANKRD13A, CSDE1, DOK3, PFN1, MT1G, KANK1, TYMS, HAUS1, MT1X,
TCF7L2, CRADD, ASF1B, PBX3, SCLT1, UBALD1, SLAIN1, ELOVL2, ARPC5, BACH2, ABHD17A, CUEDC2, CASKIN2, ZNF574, BCR, NXT1, ABRACL, CD72, COMMD3, ELOB, ZNF341, CYRIB, MGMT, ABI1, BOP,
LCP2, TFEB, POLE3, WNT16
